Gene list: spry4
Species: Danio rerio
Database: FishEnrichr library GO Biological Process 2018
Set type: genes annotated to a Gene Ontology biological process

Genes (21):
- arvcfa (ARVCF delta catenin family member a)
- arvcfb (ARVCF delta catenin family member b)
- cdc42se2 (CDC42 small effector 2)
- csf1ra (colony stimulating factor 1 receptor, a)
- csf1rb (colony stimulating factor 1 receptor, b)
- dact3a (dishevelled binding antagonist of beta catenin 3a)
- dla (deltaA)
- egfra (epidermal growth factor receptor a (erythroblastic leukemia viral (v-erb-b) oncogene homolog, avian))
- emilin3a (elastin microfibril interfacer 3a)
- erbb4a (erb-b2 receptor tyrosine kinase 4a)
- erbb4b (erb-b2 receptor tyrosine kinase 4b)
- hif1an (hypoxia inducible factor 1 subunit alpha inhibitor)
- met (MET proto-oncogene, receptor tyrosine kinase)
- mib1 (MIB E3 ubiquitin protein ligase 1)
- nrp2a (neuropilin 2a)
- nrp2b (neuropilin 2b)
- ntrk1 (neurotrophic tyrosine kinase, receptor, type 1)
- rerea (arginine-glutamic acid dipeptide (RE) repeats a)
- si:ch211-168f7
- tie1 (tyrosine kinase with immunoglobulin-like and EGF-like domains 1)
- tmem88a (transmembrane protein 88 a)
